TAB2
Homo sapiens, miEAA, miRTarBase mature

microRNAs (47):
hsa-let-7a-5p, hsa-let-7b-5p, hsa-let-7f-5p, hsa-miR-1276, hsa-miR-1292-5p, hsa-miR-142-3p, hsa-miR-155-5p, hsa-miR-15b-5p, hsa-miR-181a-5p, hsa-miR-1914-3p, hsa-miR-196a-5p, hsa-miR-199a-3p, hsa-miR-199b-3p, hsa-miR-222-5p, hsa-miR-23b-3p, hsa-miR-3129-5p, hsa-miR-3148, hsa-miR-3184-5p, hsa-miR-342-3p, hsa-miR-377-5p, hsa-miR-423-5p, hsa-miR-4311, hsa-miR-4471, hsa-miR-450a-1-3p, hsa-miR-4668-5p,
hsa-miR-4678, hsa-miR-4698, hsa-miR-4708-5p, hsa-miR-495-3p, hsa-miR-5194, hsa-miR-548m, hsa-miR-5681b, hsa-miR-5688, hsa-miR-583, hsa-miR-6073, hsa-miR-6086, hsa-miR-651-3p, hsa-miR-655-5p, hsa-miR-6734-5p, hsa-miR-6738-5p, hsa-miR-6783-5p, hsa-miR-7-1-3p, hsa-miR-7-2-3p, hsa-miR-8059, hsa-miR-8063, hsa-miR-936, hsa-miR-98-5p
